GO term: U6 snRNA (adenine(43)-N6)-methyltransferase activity
Species: Drosophila melanogaster
Database: Gene Ontology annotations
Description: Catalysis of the reaction: adenosine in U6 snRNA + S-adenosyl-L-methionine = H+ + N(6)-methyladenosine in U6 snRNA + S-adenosyl-L-homocysteine.
Identifier: GO:0120048
Synonyms: U6 snRNA m(6)A methyltransferase activity
Parent terms: is a snRNA methyltransferase activity
Aspect: molecular function
Evidence codes: IBA biological aspect of ancestor; IEA electronic annotation; ISS sequence or structural similarity

Genes annotated directly (1):
- CG7544 (uncharacterized protein): enables, IEA; ISS; IBA
